Relations of Homo sapiens MTURN in curated interaction databases, through Pathway Commons

MTURN interacts with AP2M1 (IntAct/BioGRID) [PMID 32296183]; APP (BioGRID) [PMID 21832049]; ARRDC1 (IntAct/BioGRID) [PMID 32296183]; BTBD9 (BioGRID) [PMID 33961781]; DAZAP2 (IntAct/BioGRID) [PMID 32296183]; ELAVL1 (BioGRID) [PMID 19322201]; FAAP100 (BioGRID) [PMID 33961781]; KCTD10 (BioGRID) [PMID 33961781]; KCTD13 (BioGRID) [PMID 33961781]; KCTD3 (BioGRID) [PMID 33961781]; MKRN1 (IntAct/BioGRID) [PMID 32296183]; NAA10 (BioGRID) [PMID 33961781]; PLEKHB2 (IntAct/BioGRID) [PMID 32296183]; REL (IntAct/BioGRID) [PMID 32296183]; RNF216 (IntAct) [PMID 32296183]; RNF41 (IntAct/BioGRID) [PMID 32296183]; RPS27A (IntAct/BioGRID) [PMID 32296183]; SH3RF1 (BioGRID) [PMID 32296183]; SHKBP1 (BioGRID) [PMID 33961781]; SPTB (BioGRID) [PMID 33961781]; SSX1 (IntAct/BioGRID) [PMID 32296183]; SUSD6 (IntAct/BioGRID) [PMID 32296183]; TMEM239 (IntAct/BioGRID) [PMID 32296183]; TNFAIP1 (BioGRID) [PMID 33961781]; TNFRSF19 (IntAct/BioGRID) [PMID 32296183].
MTURN interacts with TP53BP2 (BioGRID) [PMID 32296183]; TRAF6 (IntAct/BioGRID) [PMID 32296183]; TRIM38 (IntAct/BioGRID) [PMID 32296183]; TRIM39 (IntAct/BioGRID) [PMID 32296183]; TRIM5 (IntAct/BioGRID) [PMID 32296183]; TRIM8 (IntAct/BioGRID) [PMID 32296183]; TYW3 (BioGRID) [PMID 33961781]; UBA52 (IntAct/BioGRID) [PMID 32296183]; UBB (IntAct/BioGRID) [PMID 32296183]; UBC (IntAct/BioGRID) [PMID 32296183].